Organism: Homo sapiens
Source: miEAA, NPInter mature

microRNAs (27):
hsa-miR-10b-3p, hsa-miR-1197, hsa-miR-1231, hsa-miR-1253, hsa-miR-145-3p, hsa-miR-198, hsa-miR-27a-3p, hsa-miR-30b-3p, hsa-miR-3167, hsa-miR-371a-3p, hsa-miR-376c-3p, hsa-miR-378a-5p, hsa-miR-378b, hsa-miR-378c, hsa-miR-378d, hsa-miR-378e, hsa-miR-378f, hsa-miR-378h, hsa-miR-378i, hsa-miR-409-5p, hsa-miR-421, hsa-miR-422a, hsa-miR-455-3p, hsa-miR-628-3p, hsa-miR-654-3p,
hsa-miR-744-3p, hsa-miR-876-5p

microRNA set: HMGN2
